FOXI1 (forkhead box I1)
Homo sapiens, ChEA3 tissue library, osteoblast

Content: genes co-expressed with the factor in samples of this tissue

Co-expressed genes (300):
RP11-41L14.1, RP11-372E1.7, RP11-356M20.2, RP11-456J20.1, RP5-967N21.2, AC109815.2, LSM3P3, RPS7P2, SPACA1, RP11-758B24.1, RP11-179H18.8, TRIM49C, MTND4P34, HMGN2P16, BNIP3P20, ATP5MC1P5, PATE3, AC093063.2, CTC-280C13.1, RP11-351O2.2, CLEC4GP1, FNTAP1, KRTAP10-5, MTND4P1, OR10D5P,
OR10U1P, RP11-322A17.3, OR51C4P, RP11-813B8.1, MAGEB4, RP11-272J7.6, DUX4L47, VN1R13P, AC007967.2, ZACNP1, LRRC52, AC009494.3, RP11-747H12.7, CT45A3, NXPH1, RP11-126M14.1, SSU72L2, MAPKAPK5P1, PPP1R26P2, TRAV19, FNDC3CP, AC002523.1, AC006335.10, AC009491.2, AC062016.1,
AC062022.1, AC069513.1, AC097533.1, AC133104.2, APCS, ARAFP1, ARHGAP42P1, BNIP3P35, C11orf98P1, CDY2A, CDY6P, CFC1B, CYP2A7P1, DEFB107A, DPPA2P4, FAM90A16, GNPATP, GPR42, HIGD1AP6, HMGN1P32, HSFY6P, IFNA14, IGHV3-37, IGHVIV-44-1, IGKV1OR2-6,
IGLV3-7, IGLV4-69, KB-1073A2.1, KIR2DS2, KRT16P2, LL22NC03-84E4.8, MTCO3P31, MTCYBP1, MTND3P8, MTND6P11, MTND6P12, MTND6P8, OR11Q1P, OR13D2P, OR2AS1P, OR4A19P, OR4C10P, OR4E1, OR4U1P, OR52L2P, OR5AM1P, OR5W2, OR8B1P, OR8B9P, OR9G9,
PLPPR1, RARRES2P10, RBMY2BP, RETN, RP1-207H1.2, RP1-20N18.4, RP11-101K23.1, RP11-107E21.1, RP11-1217F2.17, RP11-1217F2.22, RP11-1396O13.14, RP11-143N13.4, RP11-158L12.2, RP11-265D19.8, RP11-288D15.1, RP11-289E15.1, RP11-292K15.2, RP11-314A15.3, RP11-336F14.1, RP11-344N17.15, RP11-347H15.6, RP11-359P18.8, RP11-361F19.1, RP11-367O10.1, RP11-408E5.6,
RP11-432I13.5, RP11-475F14.1, RP11-481L19.2, RP11-50O21.1, RP11-511P7.4, RP11-598G2.1, RP11-65B23.5, RP11-707M1.9, RP11-81M19.1, RP11-993B23.1, RP4-742C19.12, RP5-905H7.7, RPL12P40, RPL12P49, RPL23AP26, RPL23AP54, RPL31P57, RPL35AP22, RPS15AP7, RPS28P8, SPPL2C, SUMO2P4, TRAJ45, TRAJ52, TRAV21,
TRAV6, TRBV27, TREML5P, TSPY11P, TSPY13P, UBTFL1, USP9YP12, AC009784.4, AC010141.6, AC016907.2, AC083760.1, AC087392.1, AP000438.4, BUB1P1, CTC-339O9.2, DEFB107B, HLA-DPA3, IGHV1OR15-9, IGHV1OR21-1, IGHV3-32, IGKV1-35, IGLL4P, IGLV3-17, IGLV3-27, IGLV5-37,
KRT90P, KRTAP19-11P, MTCO1P9, MTND3P3, MTND6P15, OFD1P18Y, OR4A11P, OR4A2P, OR4A47, OR7E103P, OR5AO1P, OR5D14, OR7E5P, OR9K2, OR9P1P, REG1B, RP11-138C24.2, RP11-151M7.1, RP11-19P22.7, RP11-235G24.2, RP11-281H11.2, RP11-285A15.1, RP11-294J22.5, RP11-362I1.2, RP11-404F10.6,
RP11-415H23.4, RP11-572H4.1, RP11-573C10.1, RP11-690D19.4, RP11-72M10.5, RP11-805L22.1, RP4-668E10.2, RPS26P24, SLC20A1P1, SURF6P1, THEMIS3P, TRAJ39, TRAJ53, TRAV11, TRAV4, TRAV9-2, TSPY10, TUBB4BP4, UBTFL5, USP12PY, USP9YP17, VN1R4, WFDC9, OR5BH1P, OR2W4P,
OR5BR1P, RPS3AP40, AMD1P2, CTB-118P15.3, KIR2DS3, MTCO1P20, OR8B6P, PROKR2, RP11-335E8.1, RP11-474C8.5, ST6GALNAC2P1, OR7E160P, RP11-647P12.2, RPL5P2, RP3-431C21.1, MED6P1, RP11-561N12.8, RPS12P10, AC012075.1, AC013269.5, CARD17P, CTB-60E11.12, CTC-258N23.3, CTD-2210A23.1, DEFB104A,
GS1-590J6.2, IGLVI-68, LRRC72, MTND4LP26, OR4H12P, OR51A3P, OR51F2, OR52B4, RBM22P1, RP11-688H10.1, RP11-864N7.1, TEX28, PRKACG, RP11-1394O16.1, OR10J7P, RP11-193H5.7, MRPL45P1, OR9S24P, TRAJ7, RP11-25C15.1, SDR42E1P1, AC006499.5, ATP5MFP6, MARK2P15, PSMC1P5,
HSPE1P16, KCNK18, AC016909.2, OR1D4, OR52E3P, RP11-72M10.8, FCF1P8, OR4C46, NTF6A, USP17L9P, DUX4L45, KRT8P20, MTCO3P10, MTCYBP5, OR4G2P, OR4Q1P, OR5H15, OR5L1, OR8B4, LHFPL7, MTCO1P47, RPS15AP32, PRR32, OR51D1, PRELID3BP10
